# cortical microtubule organization (GO:0043622)

Organism: Drosophila melanogaster
Source: FlyEnrichr library GO Biological Process GeneRIF
Set type: genes linked to the term through PubMed papers that mention both

Genes (11):
192347, Apc2, Dhc64C, dia, Khc, Moe, pbl, sktl, syd, Tao, tum
